nitrogen compound metabolic process
Mus musculus, miEAA, miRPathDB GO Biological process mature

microRNAs (14):
mmu-miR-3080-3p mmu-miR-1905 mmu-miR-1191b-3p mmu-miR-34b-3p mmu-miR-7650-3p mmu-miR-450a-5p mmu-miR-1936 mmu-miR-369-5p mmu-miR-540-5p mmu-miR-133b-3p mmu-miR-7085-3p mmu-miR-100-3p mmu-miR-1932 mmu-miR-1960
